# autosomal dominant osteopetrosis 1

Organism: Homo sapiens
Source: GenCC gene-disease validity submissions

Genes (1):
- LRP5 (LDL receptor related protein 5): moderate (autosomal dominant, Ambry Genetics); supportive (autosomal dominant, Orphanet) PMID:12579474 PMID:21600326; strong (autosomal dominant, PanelApp Australia) PMID:12054167 PMID:12579474

Identifier: MONDO:0011877
